Organism: Mus musculus
Source: MSigDB 2026.2.Mm, Mammalian Phenotype Ontology

Members (7):
- Mxra8 (matrix-remodelling associated 8)
- Stat1 (signal transducer and activator of transcription 1)
- Ldlrad3 (low density lipoprotein receptor class A domain containing 3)
- Il1b (interleukin 1 beta)
- Muc4 (mucin 4)
- Ifnar1 (interferon (alpha and beta) receptor 1)
- Socs1 (suppressor of cytokine signaling 1)

Gene set: MP_ABNORMAL_SUSCEPTIBILITY_TO_TOGAVIRIDAE_INFECTION
any anomaly in the likelihood that an organism will develop ill effects from infection with one of the small, enveloped viruses with single-stranded, positive-sense, non-segmented RNA genomes of 10-12 kb or from components of or toxins produced by a virus from this Family
Exact source: MP:0020939
